Organism: Homo sapiens
Source: Enrichr library Virus-Host PPI P-HIPSTer 2020
Set type: human proteins that interact, or are predicted to interact, with a virus or viral protein
Resource: http://phipster.org/

Genes (51):
AIP, AIPL1, APP, ARF6, ARHGEF4, ARRB2, ATM, B2M, BIRC2, BIRC3, BRCA1, CD8A, CSNK2A1, CTNNB1, EGFR, ESR1, FKBPL, FN1, GRB2, GRK2, HSP90AA1, HSP90AB1, HSPA4, HSPA5, HSPA8,
KIR3DS1, LILRB1, LILRB2, MSN, PLEC, PSME2, PSME3, RPL13, SFN, SNX1, SPTAN1, SQSTM1, SRC, STAT1, STAT3, TP53, TRIM28, VARS1, VCAM1, XIAP, YWHAB, YWHAE, YWHAG, YWHAH, YWHAQ,
YWHAZ

Set: Powassan virus envelope protein
